Organism: Homo sapiens
Source: DGIdb

Targets (24):
- ADM (adrenomedullin): PharmGKB
- AR (androgen receptor): DTC
- ATXN2 (ataxin 2): DTC
- COMT (catechol-O-methyltransferase): PharmGKB
- CYP2D6 (cytochrome P450 family 2 subfamily D member 6 (gene/pseudogene)): FDA
- CYP3A4 (cytochrome P450 family 3 subfamily A member 4): DTC
- DRD3 (dopamine receptor D3): PharmGKB
- EHMT2 (euchromatic histone lysine methyltransferase 2): DTC
- GDNF (glial cell derived neurotrophic factor): PharmGKB
- GLP1R (glucagon like peptide 1 receptor): DTC
- HTR1B (5-hydroxytryptamine receptor 1B): PharmGKB
- HTR7 (5-hydroxytryptamine receptor 7): PharmGKB
- IDH1 (isocitrate dehydrogenase (NADP(+)) 1): DTC
- KCNH2 (potassium voltage-gated channel subfamily H member 2): DTC
- MDGA2 (MAM domain containing glycosylphosphatidylinositol anchor 2): PharmGKB
- MPHOSPH8 (M-phase phosphoprotein 8): DTC
- MTOR (mechanistic target of rapamycin kinase): DTC
- P2RX4 (purinergic receptor P2X 4): inhibitor; GuideToPharmacology
- REEP5 (receptor accessory protein 5): PharmGKB
- RPP30 (ribonuclease P/MRP subunit p30): PharmGKB
- SLC6A4 (solute carrier family 6 member 4): inhibitor; ChEMBL, GuideToPharmacology, TEND, TTD, TdgClinicalTrial
- SRP19 (signal recognition particle 19): PharmGKB
- THPO (thrombopoietin): DTC
- TP53 (tumor protein p53): DTC

Compound: PAROXETINE HYDROCHLORIDE, HEMIHYDRATE
